Organism: Homo sapiens
Source: MSigDB 2026.2.Hs, GO biological process

Members (7):
OPRK1, TACR3, FOXD1, LEP, KISS1, TBX3, TACR2

Gene list: GOBP_LUTEINIZING_HORMONE_SECRETION
luteinizing hormone secretion
Exact source: GO:0032275
